Organism: Saccharomyces cerevisiae S288C
Source: Saccharomyces Genome Database phenotype annotations

Genes whose perturbation gives this phenotype (2):
- YAP6 (Yap6p): overexpression, classical genetics PMID:11179441
- CIN5 (Cin5p): overexpression, classical genetics PMID:11179441

Phenotype: resistance to chemicals: increased (mitomycin C)
Parent terms: is a resistance to chemicals: increased
